Organism: Mus musculus
Source: miEAA, GO Annotations indirect mature

microRNAs (1):
mmu-miR-9-5p

microRNA set: positive regulation of neutrophil apoptotic process (GO:0033031)
